phosphoadenylyl-sulfate reductase (thioredoxin) activity
Candidozyma auris, Gene Ontology annotations

Catalysis of the reaction: adenosine 3',5'-diphosphate + H+ + sulfite + thioredoxin disulfide = 3'-phospho-5'-adenylyl sulfate + thioredoxin. Thioredoxin disulfide is the oxidized form of thioredoxin; 3'-phosphoadenosine 5'-phosphosulfate is also known as PAPS.

Identifier: GO:0004604
Synonyms: phosphoadenylyl-sulphate reductase (thioredoxin) activity
Parent terms: is a oxidoreductase activity, acting on a sulfur group of donors, disulfide as acceptor
Aspect: molecular function
Evidence codes: IEA electronic annotation

Genes annotated directly (1):
- CJI97_005391: enables, IEA
